# acetyl-CoA transport

Organism: Homo sapiens
Source: Gene Ontology annotations
Aspect: biological process
Evidence codes: IEA electronic annotation

The directed movement of acetyl-CoA into, out of or within a cell, or between cells, by means of some agent such as a transporter or pore. Acetyl-CoA is a derivative of coenzyme A in which the sulfhydryl group is acetylated; it is a metabolite derived from several pathways (e.g. glycolysis, fatty acid oxidation, amino-acid catabolism) and is further metabolized by the tricarboxylic acid cycle. It is a key intermediate in lipid and terpenoid biosynthesis.

Genes annotated directly (1):
- SLC25A47 (solute carrier family 25 member 47): involved in, IEA

Further genes annotated to more specific terms (1):
- SLC33A1 (solute carrier family 33 member 1)

Identifier: GO:0015876
Parent terms: is a fatty-acyl-CoA transport
Child terms with annotated genes: acetyl-CoA transmembrane transport (1)
